congenital stationary night blindness 1B
Rattus norvegicus, Alliance of Genome Resources disease annotations

A congenital stationary night blindness characterized by autosomal recessive inheritance that has material basis in mutation in the GRM6 gene on chromosome 5q35.

Identifier: DOID:0110865
Synonyms: congenital stationary night blindness 1B autosomal recessive; congenital stationary night blindness, type 1B; CSNB1B
Parent terms: is a congenital stationary night blindness; is a autosomal recessive disease
Evidence codes: IEA electronic annotation

Associated genes (1):
- Grm6 (glutamate metabotropic receptor 6): implicated via orthology, IEA based on GRM6 (Hsa), Grm6 (Mmu)
